ZNF444 (zinc finger protein 444)
Homo sapiens, ChEA3 tissue library, all tissues

Content: genes co-expressed with the factor in samples of this tissue

Co-expressed genes (300):
TAB1, POMGNT1, ZNF875, FBXO6, RP11-399E6.2, AC009474.2, HIC1, RPS12P18, RP11-464D20.2, ABI3, RP11-321A17.3, POLRMT, NIFK, ZNF142, NIFKP3, RPS8P10, SCAF1, PRR12, PTOV1, TMEM259, RPL31P3, SF3A2, EPN1, SH2B1, STK10,
FOXP4, ATP5MC2P4, OLFML2A, SYMPK, ZNF865, SNRNP70, ERF, ERCC2, PPP1R16A, SCRIB, RPL36AP21, ZMIZ2, FBXL19, PPP1R12C, BTBD2, FBRSL1, MED25, SGSM2, HGS, SH3GLB2, ZFTRAF1, KMT5C, SCAMP4, MTA1, RPL23AP91,
PELP1, CAMSAP3, CEP170B, LENG8, ARFGAP1, MGRN1, CIC, GNB2, FBRS, ATN1, GSK3A, INTS1, TAOK2, MAPK8IP3, PIGQ, MAZ, AKT1S1, ANAPC2, ASPSCR1, SLC2A4RG, RPS12P23, TNRC18, PPDPF, PIDD1, PLXNB1,
REXO1, SLC25A29, INO80E, ZNF580, ATP6V0C, GAK, RAB11B, SAMD4B, ATXN2L, PCYT2, TAF1C, RPL23AP17, TNK2, RHOT2, MAP2K2, CHERP, STRN4, RP11-958N24.1, TBC1D17, CNOT3, PRR14, HDAC10, ATG4B, CLASRP, RP4-631H13.6,
SELENOO, ENTPD6, UBALD1, PIK3R2, MIB2, NCOR2, CAPN15, CROCC, PRR36, AC005077.14, ACAP3, SNAPC4, VEGFB, MROH1, CC2D1A, ZC3H18, MBD3, RP11-983G14.3, ZNF358, KMT2B, MAN2C1, RP11-522B15.1, MAP2K7, ZNF316, CSNK1G2,
ZNF787, TSC2, EHMT2, PKD1P1, RPL27AP, PPP6R2, CENPB, ZNF628, VAMP1, WDR90, MAP3K10, LYLDT1, CPSF1, DOT1L, CYTH2, SIX5, SLC26A1, CTBP1, KLC2, NPDC1, SRCAP, SORBS3, SIRT7, LMNTD2, ZNF768,
CTB-50L17.10, RNF187, ENTREP3, BRF1, TLE5, PTPN23, CPTP, RPL10P14, PRRC2A, OGFR, SLFN13, GLI4, ISOC2, CTXN1, RHPN1, GPR137, ABHD17A, AKT2, LRP3, FAAP100, RANGAP1, CPT1C, NUMA1, TBC1D10B, RUSF1,
KIFC2, CNNM3, VWA1, STARD10, ZNF219, SBF1, MAP1S, SPPL2B, HSF1, LRP5, SF1, SUPT5H, ARHGAP39, KDELR1, ULK1, BAG6, PTMS, PPP6R1, MNT, BCAM, PICK1, HYAL1, LRRC45, DVL1, D2HGDH,
MAU2, PKD1, REPIN1, EPS8L2, LTBP3, CCDC9, FGFR4, RAVER1, PLXNA3, SIN3B, MXD4, TMEM94, INTS11, PCSK4, DUS1L, ZNF205, PNPLA7, WDR6, SREBF1, SLC25A10, ATP13A1, MLLT1, CARM1, DGKZ, MTSS2,
RNF44, RPL23AP96, GRINA, MST1, POLR2E, CCDC106, STK25, CAMTA2, IRF2BP1, NPEPL1, YJEFN3, CERS4, SETD1A, PCED1A, NHSL3, RPSAP19, DCAF15, FASTK, ZC3H7B, LMF2, SPATA20, TRIM28, ECHDC2, SHARPIN, RGL2,
CDC37, PLA2G6, NOP53, ULK3, ANO8, SLC25A22, SYNGAP1, STK11, SEMA4C, GET4, TESK1, SRRM2, AP2A1, TMUB1, SSBP4, CDC42EP1, OSBPL5, GPAA1, NISCH, RPL14P3, EPHB4, MZF1, C8orf82, RALY, ANKRD13B,
FBXW5, LRWD1, BCAR1, TELO2, KLHL17, AGAP3, FHIP2B, OBSL1, ADAP1, COL27A1, MOGS, MUS81, PLXNB2, SHC2, ACCS, B4GALNT4, ZNF598, PCNX3, RAB11FIP3, DNM2, ZBTB45, RTN4RL1, NPIPB4, MZT2B, NEURL4
